# Stem cell, Ovarian cortex

Organism: Homo sapiens
Source: CellMarker 2.0
Tissue: Ovarian cortex
Condition: normal

Marker genes (3):
- POU5F1 (POU class 5 homeobox 1): reported as OCT4; experiment (PMID 30043336)
- SOX2 (SRY-box transcription factor 2): experiment (PMID 30043336)
- NANOG (Nanog homeobox): experiment (PMID 30043336)

Cell Ontology: CL:0000034
Papers: Xenotransplantation of pre-pubertal ovarian cortex and prevention of follicle depletion with anti-Mullerian hormone (AMH). Journal of assisted reproduction and genetics 2018 (PMID 30043336)
